# Frontotemporal Lobar Degeneration

Organism: Homo sapiens
Source: Harmonizome dataset HuGE Navigator Gene-Phenotype Associations
Set type: phenotype
Association: gene-phenotype associations by automated GWAS curation
Measurement: genetic association by text-mining

A basal ganglia disease characterized by progressive neuronal loss predominantly involving the frontal and/or temporal lobes of the brain resulting in a gradual and progressive decline in behavior or language. (Human Disease Ontology, DOID_9255)

Genes (37):
SQSTM1, BAG1, TARDBP, KIF24, UBAP1, APP, MOBP, APOE, HNRNPA1, NPC2, NOS3, VEGFA, FOXP2, PRMT1, PFN1, CST3, HNRNPA2B1, SP4, SOD1, BDNF, PSEN1, NOS1, FUS, PRMT8, SORT1,
OPTN, NPC1, UBQLN2, MAPT, C9orf72, CHMP5, PSEN2, GRN, PRMT3, UBAP2, TMEM106B, CHMP2B
